AT1G19210 binding targets
Arabidopsis thaliana, Plant Cistrome DAP-seq (O'Malley et al. 2016)

Family: AP2EREBP
Product: Integrase-type DNA-binding superfamily protein
GEO sample: GSM1925033
Assay: DAP-seq on native, methylated leaf genomic DNA
Peaks: 7908
Target rule: peak summit from 1,000 bp upstream to 200 bp downstream of the gene start

Genes with a peak near their start (2800):
2-Cys Prx B, 3xHMG-box2, A/N-InvF, AAC1, AAE14, AAE7, AAP8, AARE, ABA2, ABCB1, ABCB15, ABCB9, ABCC7, ABCE2, ABCF1, ABCG12, ABCG15, ABCG31, ABCG34, ABCG39, ABCG5, ABCI11, ABCI17, ABCI18, ABCI21,
ABO5, ABR1, ACA4, ACD1-LIKE, ACHT4, ACI1, ACO1, ACR7, ACS8, ADA2A, ADF6, ADK1, ADS2, AFH1, AFP2, AGD6, AGF1, AGL14, AGL28, AGL75, AGL96, AGO10, AGP17, AGP18, AGP23,
AGP30, AGP5, AIRP2, AKRP, ALC, ALDH22A1, ALDH5F1, ALF4, ALG12, ALIS5, ALMT9, AMK2, AMSH1, ANT1, AOC1, AOC2, AOR, AP4.3A, APC1, APC3, APE1, APEM9, APL, APTX, APX6,
ARC5, ARCK1, ARF17, ARF18, ARFA1B, ARI10, ARI8, ARIA, ARLA1C, ARP5, ARPN, ARR3, ASA2, ASF1B, ASHR2, At17.1, AT1G01230, AT1G01305, AT1G01310, AT1G01350, AT1G01390, AT1G01453, AT1G01471, AT1G01810, AT1G01870,
AT1G01930, AT1G01940, AT1G01990, AT1G02070, AT1G02180, AT1G02190, AT1G02330, AT1G02350, AT1G02610, AT1G02620, AT1G02710, AT1G02813, AT1G02890, AT1G02960, AT1G02965, AT1G03520, AT1G03810, AT1G03910, AT1G04140, AT1G04171, AT1G04200, AT1G04670, AT1G04778, AT1G04930, AT1G04945,
AT1G05136, AT1G05280, AT1G05860, AT1G06002, AT1G06020, AT1G06590, AT1G06610, AT1G06880, AT1G06960, AT1G07500, AT1G07795, AT1G07901, AT1G08165, AT1G08270, AT1G08280, AT1G08315, AT1G08530, AT1G08710, AT1G08870, AT1G08890, AT1G08950, AT1G09010, AT1G09150, AT1G09176, AT1G09390,
AT1G09400, AT1G09580, AT1G09645, AT1G10095, AT1G10400, AT1G10770, AT1G10865, AT1G11060, AT1G11125, AT1G11230, AT1G11240, AT1G11380, AT1G11550, AT1G11560, AT1G11572, AT1G11655, AT1G11740, AT1G11850, AT1G11930, AT1G12064, AT1G12150, AT1G12160, AT1G12423, AT1G12440, AT1G12470,
AT1G13160, AT1G13350, AT1G13370, AT1G13670, AT1G13755, AT1G13820, AT1G13930, AT1G14225, AT1G14340, AT1G14450, AT1G14455, AT1G14518, AT1G14590, AT1G14670, AT1G14780, AT1G14930, AT1G14950, AT1G15060, AT1G15140, AT1G15150, AT1G15590, AT1G15825, AT1G15830, AT1G15870, AT1G16025,
AT1G16210, AT1G16220, AT1G16445, AT1G16635, AT1G16650, AT1G17520, AT1G17615, AT1G17620, AT1G18180, AT1G18382, AT1G18415, AT1G18430, AT1G18440, AT1G18460, AT1G18560, AT1G18680, AT1G18830, AT1G19110, AT1G19160, AT1G19190, AT1G19230, AT1G19310, AT1G19690, AT1G19960, AT1G19970,
AT1G19980, AT1G20100, AT1G20270, AT1G20280, AT1G20370, AT1G20880, AT1G21160, AT1G21520, AT1G21530, AT1G21540, AT1G21550, AT1G21560, AT1G21670, AT1G21680, AT1G21770, AT1G21790, AT1G21975, AT1G22200, AT1G22410, AT1G22470, AT1G22890, AT1G22980, AT1G23030, AT1G23201, AT1G23280,
AT1G23300, AT1G23390, AT1G23410, AT1G23600, AT1G23750, AT1G23830, AT1G24130, AT1G24290, AT1G24577, AT1G24600, AT1G25320, AT1G25400, AT1G25422, AT1G25530, AT1G26160, AT1G26610, AT1G26640, AT1G26650, AT1G26660, AT1G27000, AT1G27050, AT1G27100, AT1G27135, AT1G27210, AT1G27640,
AT1G27880, AT1G27990, AT1G29270, AT1G29290, AT1G29470, AT1G29640, AT1G29785, AT1G29790, AT1G30090, AT1G30260, AT1G30475, AT1G30730, AT1G30800, AT1G30870, AT1G31150, AT1G31163, AT1G31240, AT1G31720, AT1G31835, AT1G31840, AT1G31990, AT1G32290, AT1G32860, AT1G33110, AT1G33250,
AT1G33265, AT1G33290, AT1G33415, AT1G33925, AT1G34150, AT1G34160, AT1G34580, AT1G35610, AT1G36050, AT1G36070, AT1G36095, AT1G36150, AT1G36640, AT1G36675, AT1G44080, AT1G44085, AT1G44770, AT1G44780, AT1G45110, AT1G45207, AT1G47497, AT1G48160, AT1G48170, AT1G48590, AT1G48650,
AT1G48740, AT1G48750, AT1G48960, AT1G49140, AT1G49150, AT1G49380, AT1G49390, AT1G49475, AT1G49730, AT1G49740, AT1G49840, AT1G50270, AT1G50290, AT1G50450, AT1G50910, AT1G50920, AT1G50980, AT1G51130, AT1G51550, AT1G52155, AT1G52325, AT1G52342, AT1G52415, AT1G52510, AT1G52680,
AT1G52860, AT1G53010, AT1G53350, AT1G53550, AT1G53560, AT1G53635, AT1G53705, AT1G53780, AT1G53820, AT1G54050, AT1G54070, AT1G54260, AT1G54290, AT1G54300, AT1G54310, AT1G54410, AT1G54420, AT1G54520, AT1G54670, AT1G55000, AT1G55030, AT1G55090, AT1G55152, AT1G55160, AT1G55210,
AT1G55220, AT1G55265, AT1G55365, AT1G55546, AT1G55625, AT1G55630, AT1G56080, AT1G56085, AT1G56270, AT1G56540, AT1G56660, AT1G56670, AT1G58060, AT1G58070, AT1G58150, AT1G58235, AT1G59630, AT1G59675, AT1G59690, AT1G59950, AT1G60010, AT1G60230, AT1G60370, AT1G60380, AT1G60750,
AT1G61575, AT1G61620, AT1G61880, AT1G61890, AT1G62010, AT1G62330, AT1G62490, AT1G62780, AT1G62790, AT1G62975, AT1G63300, AT1G63535, AT1G63540, AT1G63580, AT1G63630, AT1G63980, AT1G64100, AT1G64260, AT1G64450, AT1G64500, AT1G64618, AT1G65070, AT1G65080, AT1G65230, AT1G65950,
AT1G66235, AT1G66245, AT1G66540, AT1G66800, AT1G66870, AT1G67035, AT1G67130, AT1G67328, AT1G67860, AT1G67910, AT1G67920, AT1G67930, AT1G68340, AT1G68568, AT1G68580, AT1G68710, AT1G69900, AT1G70150, AT1G70640, AT1G70750, AT1G71000, AT1G71350, AT1G71370, AT1G71530, AT1G71730,
AT1G71740, AT1G71780, AT1G71850, AT1G71950, AT1G72080, AT1G72090, AT1G72170, AT1G72175, AT1G72240, AT1G72530, AT1G72620, AT1G72810, AT1G73020, AT1G73090, AT1G73110, AT1G73180, AT1G73390, AT1G73560, AT1G73602, AT1G73750, AT1G73875, AT1G73920, AT1G73940, AT1G73970, AT1G74050,
AT1G74250, AT1G74370, AT1G74390, AT1G74400, AT1G74470, AT1G74545, AT1G74929, AT1G75000, AT1G75090, AT1G75710, AT1G75860, AT1G75870, AT1G76170, AT1G76270, AT1G76510, AT1G76740, AT1G76880, AT1G76970, AT1G77010, AT1G77122, AT1G77280, AT1G77405, AT1G77420, AT1G77600, AT1G77660,
AT1G77680, AT1G77830, AT1G77840, AT1G77880, AT1G78010, AT1G78040, AT1G78060, AT1G78070, AT1G78265, AT1G78730, AT1G78850, AT1G78895, AT1G78910, AT1G79030, AT1G79540, AT1G79570, AT1G80060, AT1G80130, AT1G80180, AT1G80530, AT1G80720, AT1G80745, AT1G80831, AT1G80910, AT1G80980,
AT1G80990, AT2G01008, AT2G01010, AT2G01020, AT2G01021, AT2G01023, AT2G01060, AT2G01070, AT2G01422, AT2G01480, AT2G01580, AT2G01680, AT2G01790, AT2G01970, AT2G02061, AT2G02440, AT2G03360, AT2G03565, AT2G03740, AT2G03850, AT2G04090, AT2G04190, AT2G04230, AT2G04235, AT2G04280,
AT2G04390, AT2G04790, AT2G05410, AT2G05590, AT2G05632, AT2G05812, AT2G06960, AT2G07200, AT2G07360, AT2G07687, AT2G09388, AT2G10602, AT2G11462, AT2G12461, AT2G13422, AT2G13440, AT2G13960, AT2G14255, AT2G14520, AT2G14760, AT2G14830, AT2G14846, AT2G15695, AT2G15950, AT2G15960,
AT2G15980, AT2G16290, AT2G16360, AT2G16660, AT2G16980, AT2G16990, AT2G17043, AT2G17556, AT2G17670, AT2G17695, AT2G17860, AT2G17930, AT2G17940, AT2G18340, AT2G18770, AT2G18780, AT2G18980, AT2G19240, AT2G19350, AT2G19410, AT2G19630, AT2G19930, AT2G19940, AT2G20360, AT2G20465,
AT2G20635, AT2G20930, AT2G20950, AT2G21030, AT2G21040, AT2G21130, AT2G21195, AT2G21480, AT2G21690, AT2G21700, AT2G21780, AT2G21930, AT2G22270, AT2G22340, AT2G22345, AT2G22420, AT2G22425, AT2G22530, AT2G22600, AT2G22890, AT2G22900, AT2G23118, AT2G23120, AT2G23348, AT2G23390,
AT2G23672, AT2G23840, AT2G24410, AT2G24545, AT2G24560, AT2G24650, AT2G25130, AT2G25460, AT2G25570, AT2G25697, AT2G25760, AT2G25964, AT2G26600, AT2G26690, AT2G26692, AT2G27290, AT2G27480, AT2G28085, AT2G28430, AT2G28440, AT2G28625, AT2G28790, AT2G29520, AT2G30320, AT2G30560,
AT2G30830, AT2G31930, AT2G31940, AT2G31945, AT2G32070, AT2G32170, AT2G32415, AT2G32550, AT2G32600, AT2G32820, AT2G33000, AT2G33300, AT2G33550, AT2G33690, AT2G33780, AT2G33855, AT2G34210, AT2G34250, AT2G34370, AT2G34530, AT2G34585, AT2G34700, AT2G34810, AT2G34970, AT2G34990,
AT2G35290, AT2G35345, AT2G35450, AT2G35605, AT2G35880, AT2G35900, AT2G35920, AT2G35945, AT2G36030, AT2G36090, AT2G36130, AT2G36140, AT2G36145, AT2G36150, AT2G36220, AT2G36260, AT2G36600, AT2G36632, AT2G36881, AT2G37200, AT2G37310, AT2G37320, AT2G37500, AT2G37580, AT2G37585,
AT2G37730, AT2G37980, AT2G38430, AT2G38480, AT2G38680, AT2G38870, AT2G39020, AT2G39260, AT2G39270, AT2G39415, AT2G39430, AT2G39520, AT2G39530, AT2G39725, AT2G40050, AT2G40200, AT2G40233, AT2G40560, AT2G40760, AT2G40800, AT2G41120, AT2G41130, AT2G41178, AT2G41231, AT2G41550,
AT2G41640, AT2G41760, AT2G41770, AT2G41780, AT2G41905, AT2G42080, AT2G42170, AT2G42230, AT2G42240, AT2G42270, AT2G42320, AT2G42390, AT2G42425, AT2G42450, AT2G42520, AT2G42560, AT2G42650, AT2G42670, AT2G42910, AT2G42920, AT2G43140, AT2G43460, AT2G43550, AT2G43580, AT2G43700,
AT2G43760, AT2G43780, AT2G44040, AT2G44230, AT2G44290, AT2G44370, AT2G44400, AT2G44410, AT2G44630, AT2G44640, AT2G44700, AT2G45161, AT2G45260, AT2G45540, AT2G45600, AT2G45620, AT2G45700, AT2G45710, AT2G45930, AT2G45940, AT2G45990, AT2G46120, AT2G46200, AT2G46290, AT2G46490,
AT2G46520, AT2G46535, AT2G46900, AT2G46915, AT2G47280, AT2G47330, AT2G47340, AT2G47380, AT2G47390, AT2G47550, AT2G47830, AT2G47844, AT2G47850, AT2G47895, AT2G47960, AT2G48000, AT2G48030, AT3G01060, AT3G01142, AT3G01210, AT3G01311, AT3G01325, AT3G01327, AT3G01360, AT3G01380,
AT3G01450, AT3G01520, AT3G01620, AT3G01630, AT3G01660, AT3G01705, AT3G01720, AT3G01760, AT3G01850, AT3G01860, AT3G01870, AT3G01920, AT3G02100, AT3G02120, AT3G02250, AT3G02370, AT3G02650, AT3G02740, AT3G02790, AT3G02910, AT3G03270, AT3G03280, AT3G03350, AT3G03405, AT3G03410,
AT3G03420, AT3G03610, AT3G03890, AT3G03920, AT3G04010, AT3G04020, AT3G04040, AT3G04410, AT3G04525, AT3G04600, AT3G04650, AT3G04890, AT3G05470, AT3G05640, AT3G05725, AT3G05835, AT3G05905, AT3G06040, AT3G06150, AT3G06160, AT3G06320, AT3G06440, AT3G06470, AT3G07025, AT3G07090,
AT3G07115, AT3G07120, AT3G07340, AT3G07470, AT3G07480, AT3G07540, AT3G07660, AT3G07670, AT3G07910, AT3G08670, AT3G08740, AT3G08790, AT3G08810, AT3G08840, AT3G08910, AT3G08920, AT3G08930, AT3G08960, AT3G09030, AT3G09100, AT3G09310, AT3G09410, AT3G09430, AT3G09440, AT3G09540,
AT3G09550, AT3G09620, AT3G09630, AT3G09690, AT3G09860, AT3G09980, AT3G10060, AT3G10180, AT3G10190, AT3G10330, AT3G10439, AT3G10440, AT3G10526, AT3G10680, AT3G10810, AT3G10986, AT3G11120, AT3G11165, AT3G11450, AT3G11460, AT3G11591, AT3G11930, AT3G12340, AT3G12345, AT3G12350,
AT3G12385, AT3G12390, AT3G12430, AT3G12460, AT3G12502, AT3G13225, AT3G13277, AT3G13335, AT3G13500, AT3G13594, AT3G13740, AT3G13760, AT3G13840, AT3G13880, AT3G14060, AT3G14280, AT3G14480, AT3G14880, AT3G14890, AT3G14910, AT3G15180, AT3G15200, AT3G15251, AT3G15480, AT3G15520,
AT3G15670, AT3G15780, AT3G16200, AT3G16940, AT3G17130, AT3G17540, AT3G17640, AT3G18210, AT3G18215, AT3G18250, AT3G18310, AT3G18360, AT3G18362, AT3G18535, AT3G18950, AT3G19274, AT3G19500, AT3G19630, AT3G19920, AT3G19970, AT3G19990, AT3G20390, AT3G20430, AT3G20650, AT3G20655,
AT3G20966, AT3G21215, AT3G21755, AT3G21781, AT3G21790, AT3G22070, AT3G22180, AT3G22540, AT3G22560, AT3G22810, AT3G22920, AT3G23090, AT3G23760, AT3G23770, AT3G23940, AT3G24060, AT3G24068, AT3G24180, AT3G24600, AT3G24612, AT3G24614, AT3G24615, AT3G24860, AT3G25060, AT3G25210,
AT3G25260, AT3G25573, AT3G25580, AT3G25805, AT3G25855, AT3G25880, AT3G25990, AT3G26010, AT3G26110, AT3G26115, AT3G26130, AT3G26470, AT3G26590, AT3G26610, AT3G26612, AT3G26782, AT3G26950, AT3G27025, AT3G27110, AT3G27416, AT3G27420, AT3G27570, AT3G27630, AT3G27640, AT3G27900,
AT3G28140, AT3G28320, AT3G28321, AT3G28330, AT3G28430, AT3G28695, AT3G28700, AT3G29075, AT3G29240, AT3G29300, AT3G29644, AT3G30845, AT3G32896, AT3G32905, AT3G36659, AT3G41761, AT3G42148, AT3G42150, AT3G42660, AT3G43583, AT3G44140, AT3G44280, AT3G44380, AT3G44400, AT3G44620,
AT3G44704, AT3G44755, AT3G44798, AT3G44950, AT3G45420, AT3G45740, AT3G45770, AT3G45880, AT3G45965, AT3G46300, AT3G46310, AT3G46570, AT3G46720, AT3G46750, AT3G47030, AT3G47200, AT3G47830, AT3G47840, AT3G47980, AT3G48020, AT3G48120, AT3G48460, AT3G48510, AT3G48550, AT3G48660,
AT3G49230, AT3G49370, AT3G49820, AT3G49830, AT3G49925, AT3G50140, AT3G50160, AT3G50400, AT3G50580, AT3G50650, AT3G50651, AT3G50682, AT3G50790, AT3G50835, AT3G50895, AT3G50910, AT3G51130, AT3G51180, AT3G51330, AT3G51870, AT3G52470, AT3G52561, AT3G52610, AT3G52740, AT3G52765,
AT3G52860, AT3G52905, AT3G53170, AT3G53370, AT3G53470, AT3G53600, AT3G53990, AT3G54070, AT3G54360, AT3G54363, AT3G54366, AT3G54510, AT3G55070, AT3G55140, AT3G55350, AT3G55680, AT3G55690, AT3G55870, AT3G56120, AT3G56160, AT3G56260, AT3G56270, AT3G56730, AT3G57010, AT3G57157,
AT3G57310, AT3G57320, AT3G57470, AT3G57540, AT3G57570, AT3G57580, AT3G57700, AT3G57760, AT3G57780, AT3G58180, AT3G58630, AT3G59052, AT3G59068, AT3G59340, AT3G59350, AT3G59630, AT3G59640, AT3G60075, AT3G60245, AT3G60270, AT3G60410, AT3G60730, AT3G60805, AT3G60810, AT3G60897,
AT3G60980, AT3G61010, AT3G61117, AT3G61118, AT3G61180, AT3G61200, AT3G61420, AT3G61715, AT3G61790, AT3G61800, AT3G61810, AT3G61826, AT3G61827, AT3G61829, AT3G62000, AT3G62050, AT3G62620, AT3G62710, AT3G62810, AT3G62820, AT3G63360, AT3G63480, AT3G63540, AT4G00005, AT4G00040,
AT4G00500, AT4G00520, AT4G00525, AT4G00750, AT4G00870, AT4G00872, AT4G00893, AT4G00895, AT4G00980, AT4G00985, AT4G01270, AT4G01400, AT4G01410, AT4G01700, AT4G02250, AT4G02360, AT4G02370, AT4G02420, AT4G02760, AT4G02820, AT4G03460, AT4G03610, AT4G03620, AT4G03630, AT4G03965,
AT4G04221, AT4G04223, AT4G04925, AT4G04940, AT4G05270, AT4G05460, AT4G05470, AT4G06599, AT4G07390, AT4G07950, AT4G07965, AT4G07990, AT4G08310, AT4G08540, AT4G08867, AT4G09560, AT4G09580, AT4G09587, AT4G09649, AT4G10030, AT4G10130, AT4G10140, AT4G10265, AT4G10270, AT4G10390,
AT4G10500, AT4G10550, AT4G10730, AT4G10955, AT4G11020, AT4G11270, AT4G11440, AT4G11870, AT4G11876, AT4G11911, AT4G12005, AT4G12090, AT4G12290, AT4G12540, AT4G12650, AT4G12890, AT4G12980, AT4G13170, AT4G13245, AT4G13500, AT4G13550, AT4G13630, AT4G13720, AT4G13860, AT4G13918,
AT4G14000, AT4G14060, AT4G14090, AT4G14096, AT4G14100, AT4G14120, AT4G14280, AT4G14290, AT4G14300, AT4G14530, AT4G14730, AT4G14920, AT4G15010, AT4G15020, AT4G15120, AT4G15260, AT4G15460, AT4G15940, AT4G15970, AT4G15990, AT4G16000, AT4G16150, AT4G16490, AT4G16630, AT4G16695,
AT4G16790, AT4G16855, AT4G16940, AT4G17180, AT4G17350, AT4G17453, AT4G17718, AT4G17760, AT4G18030, AT4G18650, AT4G19010, AT4G19190, AT4G19370, AT4G19390, AT4G19400, AT4G19830, AT4G20030, AT4G20190, AT4G20390, AT4G20830, AT4G20840, AT4G21740, AT4G21890, AT4G21926, AT4G21950,
AT4G22320, AT4G22380, AT4G22460, AT4G22490, AT4G22580, AT4G22740, AT4G22830, AT4G23330, AT4G23540, AT4G23820, AT4G23840, AT4G24025, AT4G24030, AT4G24090, AT4G24170, AT4G24204, AT4G24370, AT4G24380, AT4G24440, AT4G24805, AT4G24820, AT4G24860, AT4G24880, AT4G25030, AT4G25290,
AT4G25300, AT4G25386, AT4G25550, AT4G25660, AT4G25670, AT4G25672, AT4G25680, AT4G26040, AT4G26055, AT4G26480, AT4G26820, AT4G26830, AT4G26980, AT4G27270, AT4G27280, AT4G27560, AT4G27875, AT4G28140, AT4G28230, AT4G28260, AT4G28405, AT4G28410, AT4G28706, AT4G29070, AT4G29120,
AT4G29310, AT4G29560, AT4G29570, AT4G29640, AT4G29700, AT4G29735, AT4G29790, AT4G29870, AT4G29970, AT4G30040, AT4G30570, AT4G30600, AT4G31110, AT4G31136, AT4G31140, AT4G31250, AT4G31460, AT4G31470, AT4G31480, AT4G31830, AT4G32080, AT4G32340, AT4G32390, AT4G32530, AT4G32605,
AT4G32700, AT4G33060, AT4G33355, AT4G33420, AT4G33467, AT4G33500, AT4G33560, AT4G33905, AT4G34090, AT4G34215, AT4G34265, AT4G34310, AT4G34450, AT4G34480, AT4G34975, AT4G35655, AT4G35720, AT4G35725, AT4G35730, AT4G36010, AT4G36050, AT4G36105, AT4G36210, AT4G36440, AT4G36510,
AT4G36550, AT4G36580, AT4G36600, AT4G36750, AT4G36808, AT4G36820, AT4G36945, AT4G36960, AT4G37280, AT4G37432, AT4G37520, AT4G37660, AT4G37700, AT4G37820, AT4G37830, AT4G37895, AT4G38120, AT4G38140, AT4G38250, AT4G38260, AT4G38350, AT4G38401, AT4G38405, AT4G38410, AT4G38480,
AT4G38545, AT4G38550, AT4G38552, AT4G38560, AT4G38640, AT4G38650, AT4G38760, AT4G38810, AT4G38820, AT4G38940, AT4G39170, AT4G39240, AT4G39345, AT4G39404, AT4G39470, AT4G39580, AT4G39690, AT4G39745, AT4G39795, AT4G39838, AT4G39880, AT4G39952, AT4G40085, AT5G01070, AT5G01170,
AT5G01200, AT5G01210, AT5G01595, AT5G01670, AT5G01790, AT5G01800, AT5G01881, AT5G01910, AT5G01970, AT5G02450, AT5G02615, AT5G02640, AT5G02650, AT5G02815, AT5G02870, AT5G03000, AT5G03030, AT5G03460, AT5G03660, AT5G03837, AT5G03990, AT5G04020, AT5G04160, AT5G04170, AT5G04250,
AT5G05180, AT5G05220, AT5G05240, AT5G05370, AT5G05550, AT5G05670, AT5G05990, AT5G06210, AT5G06280, AT5G06360, AT5G06480, AT5G06490, AT5G06750, AT5G06755, AT5G06865, AT5G07315, AT5G07400, AT5G07570, AT5G07625, AT5G07630, AT5G07730, AT5G07910, AT5G08075, AT5G08270, AT5G08315,
AT5G08320, AT5G08360, AT5G08505, AT5G08510, AT5G09760, AT5G09890, AT5G10130, AT5G10320, AT5G10370, AT5G10390, AT5G10700, AT5G10710, AT5G11000, AT5G11240, AT5G11416, AT5G11580, AT5G11620, AT5G11650, AT5G11720, AT5G11770, AT5G11840, AT5G11850, AT5G11900, AT5G11980, AT5G12100,
AT5G12240, AT5G12310, AT5G12320, AT5G13030, AT5G13100, AT5G13340, AT5G13350, AT5G13380, AT5G13560, AT5G13845, AT5G14011, AT5G14020, AT5G14030, AT5G14105, AT5G14150, AT5G14160, AT5G14230, AT5G14440, AT5G14450, AT5G14590, AT5G14600, AT5G14680, AT5G14790, AT5G14850, AT5G14860,
AT5G14980, AT5G14990, AT5G15220, AT5G15500, AT5G15510, AT5G15581, AT5G15740, AT5G16010, AT5G16650, AT5G16810, AT5G16990, AT5G17040, AT5G17070, AT5G17262, AT5G17660, AT5G17670, AT5G17830, AT5G18210, AT5G18220, AT5G18590, AT5G18850, AT5G18970, AT5G19025, AT5G19070, AT5G19300,
AT5G19440, AT5G19540, AT5G19740, AT5G19950, AT5G19960, AT5G19970, AT5G20160, AT5G20190, AT5G20225, AT5G20430, AT5G20550, AT5G20580, AT5G20740, AT5G21020, AT5G21050, AT5G21222, AT5G22080, AT5G22100, AT5G22440, AT5G22620, AT5G22730, AT5G22780, AT5G23027, AT5G23520, AT5G23850,
AT5G23920, AT5G24155, AT5G24165, AT5G24340, AT5G24460, AT5G24570, AT5G25470, AT5G25800, AT5G26680, AT5G26830, AT5G26850, AT5G26960, AT5G27370, AT5G27460, AT5G27470, AT5G27980, AT5G28040, AT5G28660, AT5G30495, AT5G32450, AT5G35631, AT5G35640, AT5G35810, AT5G35830, AT5G35930,
AT5G37130, AT5G37290, AT5G37440, AT5G37750, AT5G38130, AT5G38520, AT5G38670, AT5G38710, AT5G38720, AT5G38730, AT5G38750, AT5G38810, AT5G38820, AT5G38990, AT5G39000, AT5G39020, AT5G39410, AT5G39535, AT5G39940, AT5G40140, AT5G40310, AT5G40540, AT5G40620, AT5G40790, AT5G40800,
AT5G41030, AT5G41190, AT5G41590, AT5G42070, AT5G42430, AT5G42470, AT5G42570, AT5G42635, AT5G42765, AT5G42770, AT5G42825, AT5G43190, AT5G43245, AT5G43403, AT5G43410, AT5G44230, AT5G44310, AT5G44320, AT5G44330, AT5G44520, AT5G44530, AT5G44540, AT5G44570, AT5G44585, AT5G44680,
AT5G45630, AT5G45700, AT5G45910, AT5G45920, AT5G46730, AT5G47090, AT5G47330, AT5G47340, AT5G47350, AT5G47380, AT5G47570, AT5G47620, AT5G47660, AT5G48470, AT5G48655, AT5G48710, AT5G48730, AT5G48760, AT5G48790, AT5G49110, AT5G49138, AT5G49200, AT5G49210, AT5G49215, AT5G49500,
AT5G49555, AT5G49665, AT5G49800, AT5G50090, AT5G50740, AT5G50830, AT5G50860, AT5G51260, AT5G51280, AT5G51300, AT5G51570, AT5G51740, AT5G51770, AT5G51900, AT5G52130, AT5G52410, AT5G52970, AT5G53260, AT5G53700, AT5G54100, AT5G54165, AT5G54170, AT5G54210, AT5G54300, AT5G54370,
AT5G54720, AT5G54850, AT5G54855, AT5G54970, AT5G55060, AT5G55180, AT5G55350, AT5G55360, AT5G55505, AT5G55508, AT5G55670, AT5G55855, AT5G55893, AT5G56050, AT5G56140, AT5G56260, AT5G56480, AT5G56880, AT5G56900, AT5G56910, AT5G56940, AT5G56990, AT5G57100, AT5G57200, AT5G57300,
AT5G57310, AT5G57710, AT5G58000, AT5G58020, AT5G58100, AT5G58210, AT5G58450, AT5G58480, AT5G58490, AT5G58530, AT5G58800, AT5G59240, AT5G59330, AT5G59530, AT5G59650, AT5G59740, AT5G60460, AT5G60680, AT5G60700, AT5G60990, AT5G61140, AT5G61200, AT5G61290, AT5G61412, AT5G62060,
AT5G62200, AT5G62330, AT5G62340, AT5G62370, AT5G62580, AT5G63000, AT5G63040, AT5G63100, AT5G63350, AT5G63370, AT5G63820, AT5G63960, AT5G64250, AT5G64270, AT5G64320, AT5G64572, AT5G64710, AT5G64780, AT5G64790, AT5G65100, AT5G65220, AT5G65260, AT5G65300, AT5G65400, AT5G65445,
AT5G65560, AT5G65570, AT5G65615, AT5G65650, AT5G65880, AT5G65990, AT5G66053, AT5G66060, AT5G66310, AT5G66470, AT5G66500, AT5G66810, AT5G66840, AT5G66970, AT5G67010, AT5G67020, AT5G67050, AT5G67090, AT5G67220, AT5G67411, AT5G67455, AT5G67630, ATAF1, ATB' GAMMA, AtCDC48B,
ATERDJ3A, ATG8C, ATG8F, ATGRIP, ATGSTF13, ATI1, AtIPCS3, ATL43, ATLIG4, ATMAP4K ALPHA1, ATMPK8, ATMRK1, ATP-PRT1, ATP-PRT2, ATPC2, ATPD, ATRBP45C, ATRER1C1, ATS, ATS2, AtS40-3, ATSK12, ATTPPA, ATVPS33, ATXR6,
ATZW10, AVA-P2, AXS2, B120, BAM1, BAM5, BAP2, BAT1, BCAT4, BETA-OHASE 1, BETA-VPE, BGAL14, BGAL3, BGLU18, BGLU43, bHLH093, bHLH11, BIO1, BIOF, BLH8, BNS, BON2, BRL2, BRXL1, BS14A,
BSK1, BSK10, BSK11, BSK3, BSK7, BSK9, BT3, BTI3, BUB3.2, BUBR1, BXL2, bZIP5, bZIP70, BZO1, BZO2H3, C4H, CAF1a, CAK1AT, CAK4, CAN, CAT5, CAT6, CAT7, CAX11, CB5-E,
CBL3, CBSX4, CCP2, CCR1, CDC48C, CDPK6, CER9, CESA1, CESA2, CESA5, CEV1, CGL1, ChlAKR, CHR1, CHR42, CHR5, CHX21, CIL, CINV1, CIPK18, CIPK2, CIPK26, CK1, CKB1, CKS,
CKX4, CLE13, CLE14, CLH2, CLPC1, CLPP6, CML37, CMPG2, CMT2, CNGC10, CNGC16, CNGC9, CNX2, COG0212, COL4, COL5, COP9, COR15B, COR314-TM2, COR47, COS1, COV1, CP12-1, CP29, CP31B,
CPB, CPK15, CPK16, CPK20, CPN20, cPT1, CRF2, CRF7, CRF8, CRK24, CRK26, CRK31, CRK32, CRK42, CRR21, CRR3, CRSH, CSI1, CSLB01, CSLD1, CSLD6, CSLG3, CSN5B, CSTF77, CTF18,
cwINV4, CWLP, CXE12, CXE17, CXIP1, CXIP4, CYCA3;3, CYCB2;4, cycp3;1, CYP706A6, CYP71, CYP714A2, CYP716A2, CYP718, CYP71B10, CYP76G1, CYP77A4, CYP81D4, CYP86C4, CYP89A6, CYP89A7, CYP93D1, CYP94D2, CYP96A11, CYP96A2,
CYP96A5, CYP96A9, CYP98A9, CYSB, DAD1, DBR1, DCF, DCP2, DDB2, DEAR2, DEAR3, DECOY, DEG2, DEG3, DELTA-TIP, DGK7, DGL, DGR2, DHAR1, DHAR3, DHS1, DHS2, DI21, DL1D, DMR6,
DOF4.7, DPA4, DRB4, DRS1, DRT102, DRT112, E2F3, EBS3, EBS5, EC1.4, ECP63, EDA1, EDS1, EIF3G2, ELC, ELF4-L1, ELF6, ELF7, ELI3-2, EMB1241, emb1473, EMB1674, EMB1789, emb1796, EMB1865,
EMB2219, EMB2261, EMB2421, EMB2730, emb2735, emb2742, EMB2757, EMB2771, EMB2788, EMB3120, EMB3129, EMB3135, EMB3143, EMB976, EML3, ENGase85B, ENODL15, ENODL16, ENODL17, ENODL19, ENODL9, EPC1, ERD10, ERD15, ERD3,
ERF10, ERF11, ERF110, ERF53, ERF9, ETFBETA, ETP1, EULS3, EXL3, EXLA2, EXO70H4, EXO70H8, EXPA14, EXPB3, EYE, FAD7, FADA, FAP1, FAP3, FBH1, FBP7, FBS1, FBW2, FBX2, FC2,
Fes1C, FHIT, FIB1, FIO1, FIP2, FIS1B, FKBP12, FLA12, FLA15, FLA16, FLA17, FOLT1, FP6, FRI, FRS2, FRS4, FRS6, FTM1, FTRA1, FtsHi1, FU, FUT8, FZL, FZR3, G6PD5,
GA3OX4, GAD2, GALS1, GAMMA CA1, GAMMA-TIP, GAMMA-VPE, GAPB, GAPC1, GATA7, GATL5, GAUT10, GAUT15, GAUT3, GBF3, GBSS1, GC1, GCL1, GDCH, GDI1, GDPD4, GDPD5, GDU4, GDU6, GGP1, GGPS6,
GGR, GH3.1, GH3.3, GH9A1, GH9B10, GH9B18, GIK, GIP2, GIS, GLDH, GLIP6, GolS3, GONST2, GPP1, GR-RBP6, GRP2, GRP20, GRX4, GRX480, GS1, GSA1, GSK1, GSL1, GSTF6, GSTL2,
GSTU5, GSTU6, GT18, GT2, GTE7, GTE8, GulLO1, HA7, HAC5, HAM2, HB-3, HB-8, HB26, HBP5, HCC2, HCF107, HD1, HDA05, HDA9, HDG12, HDT4, HEB1, HIT3, HKL3, HLL,
HMA2, HMA3, HMGB4, HOS3-1, HPR3, HS1, HSF1, HSF3, HSFA3, HSFA8, HSFA9, HSFB2A, HSL1, HTA12, HTB2, HVA22D, HVA22E, HVA22H, HVA22K, HXK2, IAA2, IAA5, ICME-LIKE2, ICU2, IDD1,
IDD11, IDD5, ILL5, ILP1, IMPA-1, IMPA-7, IMPA-8, IMPL1, INP1, IP5PII, IQD16, IQD23, IRE, ISPF, ISU1, KCS20, KCS4, KCS7, KDTA, KEA2, KEA4, KIWI, KNAT6, KT5, LAC16,
LARP6a, LAZ1, LBA1, LBD11, LBD40, LCR1, LCR35, LCR53, LCR75, LCV3, LEA, LEA14, LEA7, LEJ2, LGT9, Lhca6, LHCB2.2, LHCB4.2, LHCB6, LINC2, LKP2, LOX4, LPP2, LRL3, LRR XI-23,
LRS1, LRX3, LSF1, LST8-1, LSU3, LTI30, LTI78, LTO1, LTP2, MAA3, MAGO, MAMI, MAN5, MAP2A, MAP70-2, MAPKKK14, MAPKKK16, MAPKKK18, MAT3, MBD4, MBD6, MBF1A, MBP2, MCM9, MCT2,
MED9, MEE48, MEE50, MEF20, MEF8, MEI1, MES10, MGD1, MGL, MGT1, MGT4, MIZ1, MKK5, MKK7, MLO3, MMH-1, MORF1, MORF3, MOS6, MPK20, MPK6, MPL1, MRH2, MRL7-L, MRPL11,
MS3, MSH6, MSI2, MSL3, MSR2, mtACP3, MTHFR2, mtHsc70-1, MTM1, MTM2, MTO1, MUR1, MUR3, MYA1, MYB102, MYB11, MYB12, MYB120, MYB3R-5, MYB42, MYB5, MYB7, MYB76, MYB85, MYB87,
MYB97, MYC2, NAC004, NAC023, NAC045, NAC048, NAC060, NAC067, NAC086, NAC089, NAC097, NACA3, NAGS1, NAGS2, NAP7, NAR1, NATA1, NBP35, NBR1, NCRK, NDF5, NDL1, NDL3, NEK1, NEK3,
NET1D, NET4A, NF-YB11, NF-YB3, NF-YC1, NF-YC7, NFU4, NFXL2, NG1, NHL1, NHX5, NIG, NIMIN-2, NIR1, NKS1, NodGS, NOXY2, NP3, NPQ4, NPX1, NRAMP1, NRAMP2, NRAMP4, NRPB3, NRPE3B,
NRPE7, NRS/ER, NRT2.2, NRT2.6, NS1, NTMC2T5.2, NTRA, NTRB, NTT, NUDT2, NUDT5, NUDT6, OEP6, OEP7, OFP12, OFP13, OFP8, OGG1, OMR1, OPR2, OPT4, ORP1C, OTP43, OVA5, OXA1,
OZF2, PA200, PAA2, PAD2, PAI1, PAO3, PAP14, PAP15, PAP25, PATL2, PCK2, PCN, PDC2, PDC3, PDCB1, PDE338, PDF1.5, PDF1B, PDIL1-5, PDV1, PERK1, PERK14, PERK6, PETE1, PEX13,
PFC1, PFD3, PFK2, PFK5, PGL34, PGPS2, PH1, PHB3, Phox1, PHS1, PHT3;3, PHYB, PIA1, PIN4, PIN6, PIN7, PIP1A, PIP5K9, PIPK10, PIS2, PLA-I{beta]2, PLC5, PLDALPHA1, PLL5, PLP3a,
PLS, PME44, PNG1, POK2, POM1, POP1, POR C, PP2-A1, PP2-A4, PP2-B11, PP2-B15, PP2C5, PP2CA, PPC1, PPCK1, PPK1, PPOX, PPR336, PPT1, PQL3, PR4, PRA1.B1, PRA1.B3, PRA1.E, PRA1.G1,
PRA8, PREP2, PRF5, PRHA, PRK5, PRMT11, ProT3, PRP1, PRP39, PRP40C, PRR5, PRS3, PRX52, PSAD-1, PSAD-2, PSAE-1, PSAG, PSB27, PSBP-2, PSL4, PTAC13, PTAC6, PTP1, PTR1, PTR6,
PUB19, PUB26, PUB39, PUB8, PUM3, PUP10, PUP14, PWP2, PYL11, PYL7, QUA1, QWRF9, RAB7B, RABA2c, RACK1C_AT, RAD23A, RAD51C, RAE1, RALFL18, RALFL21, RALFL24, RALFL33, RAP2.10, RAP2.6, RAP2.9,
RAS1, RBL3, RBOHA, RCAR1, RDUF2, RECQ4A, RECQL2, REV3, RGF6, RGP2, RHA1, RHA3A, RHA3B, RHC2A, RHD3, RHL41, RIBA3, RIC3, RID3, RIE1, RKF3, RKP, RLK, RLK902, RLP16,
RLP48, RMA3, ROC3, ROF1, ROL5, ROPGEF4, ROXY2, RP2, RPE, RPL18, RPL27AB, RPL5B, RPS2, RPT2a, RPT3, RR10, RSR4, RSW10, RTFL9, RTL2, RTM1, RTNLB13, RUS1, RUS2, SAMBA,
SAP, SAR1, SAR3, SARA1A, SAUR21, SCAR2, SCI1, SCL13, SCL8, SCO3, scpl39, SD3, SDG38, SDH1-2, SDH4, SDHAF2, SDN3, SDR5, SEC, SEC15B, SEC5B, SEN2, SERAT1;1, SGT, SGT1B,
SHH2, SHV2, SIEL, SIP3, SIP4, SIR, SIRB, SK13, SK20, sks14, sks15, sks4, sks5, SLD1, SLK1, SLP1, SLY1, SMAP2, SNOR37-2, SNRK2.1, SNRK2.4, SNRK2.5, SNZ, SOB3, SOL1,
SOS2, SOS5, SOX, SP1L5, SPHK1, SPHK2, SPPL5, SQE6, SQP1, SR30, SR34b, SRS2, SS3, SSR16, STN8, STP6, STR16, STT3A, STV1, SULTR1;2, SULTR4;2, SUN2, SUS2, SUT4, SUVR4,
SWEET9, SWI3C, SWP, SYN1, SYNC3, SYP125, SYP132, SYP31, SYP61, TAF12, TAF13, TAF15b, TAP38, TAS1B, TBL2, TBL23, TBL32, TBL43, TBL9, TBP2, TCH4, TCP11, TCP14, TCP16, TCP17,
TCP8, TCP9, TET12, TET2, TEX1, TFIIB, TFIIIA, TH1, THH1, THO5, Tic20-I, Tic20-II, TIM13, TIM17-1, TIM23-1, TIM23-2, TIM9, TIP2, TIP2;2, TIR1, TLP2, TLP5, TLP7, TMN1, TMN7,
TOC1, TOC120, TOC75-III, TOM22-I, TOP1BETA, TOP3A, TOPP7, TPI, TPPC, TPPI, TPR2, TPR3, TPR7, TPR8, TPS11, TRFL5, TRM31, TRN2, TRP1, TRS120, TRX5, TRXF1, TRXF2, TRZ1, TSF,
TT5, TT8, TTL4, Tudor2, U60.2F, UBP12, UBP17, UBP20, UBP25, UBP7, UCC3, UDG4, UFO, UGE5, UGT71D1, UGT72B3, UGT74E2, UGT78D3, UGT85A2, UMAMIT43-psi, UMAMIT44, UMAMIT46, UMAMIT47, UNE10, UNE2,
UPL2, UPS2, UTr7, UVI4, VDAC5, VLN3, VPS20.2, VPS46.2, VTE5, WAG1, WAVH2, WEE1, WES1, WIH1, WIH2, WIP3, WNK4, WOX1, WOX13, WOX5, WOX7, WPP1, WRKY26, WRKY28, WRKY43,
WRKY47, WRKY48, WRKY8, WRNEXO, WUS, XIB, XID, XIF, XLG2, XRCC2, XT1, XTH18, XTH30, XTH6, XTH8, XXT3, XXT4, XXT5, Y14, YUC5, YUC7, YUC8, ZAT6, ZIP2, ZR3
